GO term: positive regulation of corticotropin secretion
Species: Rattus norvegicus
Database: Gene Ontology annotations
Description: Any process that activates or increases the frequency, rate or extent of the regulated release of corticotropin hormone from a cell.
Identifier: GO:0051461
Synonyms: positive regulation of ACTH secretion; positive regulation of adrenocorticotropic hormone secretion; positive regulation of adrenocorticotropin secretion; positive regulation of adrenotropic hormone secretion; positive regulation of adrenotropin secretion; positive regulation of corticotropic hormone secretion
Parent terms: is a positive regulation of multicellular organismal process; is a regulation of corticotropin secretion; is a positive regulation of peptide hormone secretion
Regulates: positively regulates corticotropin secretion
Aspect: biological process
Evidence codes: IBA biological aspect of ancestor; IDA direct assay; IEA electronic annotation; IMP mutant phenotype; ISO sequence orthology; ISS sequence or structural similarity

Genes annotated directly (9):
- Crh (corticotropin releasing hormone): involved in, IMP PMID:20663987; IDA PMID:7477349; IBA; IEA; 1 more
- Crhr1 (corticotropin releasing hormone receptor 1): involved in, ISS; ISO
- Crhr2 (corticotropin releasing hormone receptor 2): involved in, ISO
- Ecrg4 (ECRG4 augurin precursor): involved in, ISO
- Ghrl (ghrelin and obestatin prepropeptide): involved in, IEA; ISO
- Lif (LIF, interleukin 6 family cytokine): involved in, IDA PMID:20160138
- Pex5l (peroxisomal biogenesis factor 5-like): involved in, IDA PMID:11278749
- Rab8b (RAB8B, member RAS oncogene family): involved in, IDA PMID:11278749
- Ucn (urocortin): involved in, IDA PMID:7477349; IBA; IEA; ISO
